multivesicular body assembly
Arabidopsis thaliana, Gene Ontology annotations

The aggregation, arrangement and bonding together of a set of components to form a multivesicular body, a type of late endosome in which regions of the limiting endosomal membrane invaginate to form internal vesicles; membrane proteins that enter the internal vesicles are sequestered from the cytoplasm.

Identifier: GO:0036258
Synonyms: multivesicular body biogenesis; MVB biogenesis; MVB formation
Parent terms: is a multivesicular body organization; is a organelle assembly
Aspect: biological process
Evidence codes: IBA biological aspect of ancestor; IEA electronic annotation; IMP mutant phenotype

Genes annotated directly (1):
- AT1G20110 (RING/FYVE/PHD zinc finger superfamily protein): acts upstream of or within, IMP PMID:25438943 | involved in, IEA; IBA
